mast cell homeostasis (GO:0033023)
Homo sapiens, miEAA, GO Annotations indirect mature

microRNAs (7):
hsa-miR-124-3p, hsa-miR-151a-5p, hsa-miR-186-5p, hsa-miR-302b-5p, hsa-miR-302d-5p, hsa-miR-4668-3p, hsa-miR-548c-3p
